Organism: Gallus gallus
Source: Gene Ontology annotations
Aspect: cellular component
Evidence codes: IBA biological aspect of ancestor; IEA electronic annotation; ISS sequence or structural similarity

Genes annotated directly (10):
- ANAPC5 (anaphase promoting complex subunit 5): located in, IEA; ISS
- KATNA1 (katanin catalytic subunit A1): located in, IEA; ISS | is active in, IBA
- MAPRE1 (microtubule associated protein RP/EB family member 1): colocalizes with, ISS; IEA | located in, IEA
- ANKFN1L (ankyrin repeat and fibronectin type-III domain-containing 1-like): is active in, IBA
- KATNB1 (katanin regulatory subunit B1): located in, IEA; ISS
- ANKFN1 (ankyrin repeat and fibronectin type III domain containing 1): is active in, IBA
- INCENP (inner centromere protein): located in, IEA; ISS
- CSNK1A1 (casein kinase 1 alpha 1): located in, ISS; IEA
- MAD2L2 (mitotic arrest deficient 2 like 2): located in, ISS; IEA
- TPX2 (TPX2, microtubule nucleation factor): is active in, IEA | located in, IEA

Genes annotated directly: located in, IEA (106):
A0A8V0XVI6 AGBL5 ANAPC7 ANXA11 ARL2BP ARL8A ARL8B ATM AURKB BIRC5 BUB1B CBX1 CBX3 CCDC66 CCDC69 CDC27 CDC42 CDC6 CENPF CHAMP1 CIAO2B CLASP1 CLASP2 CLTCL1 CSNK1D
CTDP1 CYLD DCTN1 DCUN1D5 DIDO1 E4F1 EML3 EML4 FLCN GSG2 HAUS1 HAUS3 HEPACAM2 HMMR HSPB1 INCENPL INO80 KBTBD8 KIF11 KIF14 KIF15 KIF18A KIF18B KIF20A KIF20AL
KIF20B KIF23 KIF2B KLHL21 KLHL22 KLHL42 KPNA7 LATS1 LATS2 LEMD2 LIMK2 LOC101751348 LOC121112063 LOC420294 LOC768589 MAD1L1 MAEA MAP1S MMS19 MYH10 MYH9 NDE1 NDEL1 NEDD9 NME7
NR3C1 NSUN2 NUDC NUSAP1 PIN4 PINX1 PLK1 PRPF19 RAB24 RACGAP1 RB1 RCC2 RGS14 RIF1 RPS3 SBDS SEPTIN2 SEPTIN2L SEPTIN7 SHCBP1 SIRT2 SKA2P1 SKA3 SNCG SPATA5
SPATA5L1 SPECC1L TBCK TERF1 TPR ZW10

Genes annotated directly: is active in, IBA | located in, IEA (11):
- CCSAP
- CLTC (clathrin heavy chain)
- FBXO5 (F-box protein 5)
- KATNAL1 (katanin catalytic subunit A1 like 1)
- KATNAL2 (katanin catalytic subunit A1 like 2)
- KIF2A (kinesin heavy chain member 2A)
- MZT1
- MZT2B
- PRC1 (protein regulator of cytokinesis 1)
- SPAST (spastin)
- SPICE1

Further genes annotated to more specific terms (154):
A0A8V1AD62 AAAS ABRAXAS2 ALPK1 ASPM BCCIP BIRC6 BORA CALM1 CAMSAP1 CAPG CAPN6 CCDC117 CCDC57 CDC14A CDC14B CDC16 CDCA8 CDCA9 CDK5RAP2 CENPE CENPV CEP104 CEP128 CEP19
CEP250 CEP44 CEP57 CEP63 CEP85 CEP89 CEP95 CFAP100 CHMP1B CHMP2A CHMP2B CHMP3 CHMP4C CHMP5 CHMP7 CIAO1 CKAP2L CKAP5 CNTRL CSPP1 CTTN CUL3 DCDC2 DDX11 DIAPH3
DLGAP5 DYNC1I1 DYNC1LI1 ECT2 EFHC1 EPB41 ESPL1 FAM110A FAM161A FAM83D FBF1 FIRRM GIT1 GNAI1 GOLGA2 HAUS2 HAUS6 HAUS8 HDAC3 HECW2 HNRNPU HSF1 HSPA2 KANSL3 KLHL4
KNSTRN KNTC1 LOC107057197 LOC121107213 LOC121107214 LOC121108481 LOC429032 LSM14A LUZP1 MAD2L1 MAP10 MAPK15 MAPRE2 MAPRE3 MCRS1 MTCL1 NCOR1 NEDD1 NEIL2 NEK2 NEK6 NEK7 NIN NSMCE1 NUBP2
NUDCD2 NUMA1 NUP62CL ODF2 PAFAH1B1 PARP4 PKHD1 PLK2 PLK3 POC1B POLB PPP2CA PPP2CB RAB11A RAE1 RALBP1 RMDN1 RMDN3 RSPH1 RTRAF SKA1 SMC3 SMC6 SPDL1 SPOUT1
STAG2 TACC3 TADA2A TADA3 TBCCD1 TCTEX1D2 TNKS TOPBP1 TOPORS TPT1 TTC28 TTL TTLL6 TUBB1 TUBB3 TUBGCP2 TUBGCP3 TUBGCP4 TUBGCP5 TUBGCP6 UBXN2B UNC119 VPS4A VPS4B WDR60
WDR62 WDR73 WNK1 YEATS2

GO term: spindle
The array of microtubules and associated molecules that forms between opposite poles of a eukaryotic cell during mitosis or meiosis and serves to move the duplicated chromosomes apart.
Identifier: GO:0005819
Parent terms: is a intracellular membraneless organelle; part of microtubule cytoskeleton
Child terms with annotated genes: spindle pole (117); aster (8); spindle microtubule (54); spindle midzone (34); MMXD complex (3); mitotic spindle (104); meiotic spindle (11)
